# hsa-miR-3655

Organism: Homo sapiens
Source: Enrichr library TargetScan microRNA 2017
Set type: predicted targets of a microRNA
Resource: http://www.targetscan.org/

Genes (1455):
BPIFC, PRKG1, NUAK1, PRKAA1, STON1-GTF2A1L, ZNF557, KDM7A, MYSM1, KIAA0825, ITGB8, THEMIS, MFSD6, JAKMIP3, XPR1, MMP16, KLHDC7B, C6orf120, EYA4, LYPLAL1, TUT4, DHRSX, SLC7A14, AIDA, GRIK3, SMARCC1,
ATXN10, SRXN1, FMNL3, NFYA, EIF5, JADE1, MAPK12, GPM6A, GABRB2, TMEM215, BCAT1, HIP1, CHORDC1, CYP4F3, SSBP1, TMCO4, HIPK2, UNC5D, RUNX1, PCDHB3, MBTD1, TENT4A, AIRIM, ARSA, MEN1,
KLHL3, ABLIM2, CLEC12B, ZNF532, IBA57, TAF8, AQP4, ZNF611, NWD2, H2BC18, BRIP1, BCORL1, SIX1, MTHFR, CMPK2, RIMS3, CD53, SEPHS2, PPP6R3, APLNR, TRARG1, BLCAP, COX6B2, RNF141, CEBPA,
RUFY3, BTBD1, ITPRIPL2, ASB7, CACNA1E, ATCAY, BTG2, ARID1B, ATP10B, OLFML2A, ATP7A, PTGFRN, MRPL43, FBXW7, ZBTB3, GRK3, AK9, LYRM7, HEMK2, SHISA7, PLXDC1, ASPN, ZNF827, ANKRD10, GTPBP8,
RPL22L1, LBP, POU2F1, DNAJB6, FCAMR, GNPDA2, MBNL2, SPEG, CEP85L, SLC8A3, SHB, ZC3H12D, WWTR1, BCL6, MID2, TENT5A, CRAMP1, SLC22A3, GSTT2, TRPM5, GJA3, RPS23, SALL2, SLCO1B3, SLC30A5,
CMIP, PUM2, GPR176, TRIM72, SYT13, DNAJB7, GPR173, SLCO1A2, EIF4B, TMTC2, MAPK8IP2, RBM47, THSD7A, AFG2A, SLC18A2, POLDIP2, EVA1A, TMEM237, PNPLA4, KREMEN1, JPH4, CRISPLD2, IFRD1, ELOB, CTSB,
NEDD1, BAG4, PLA2R1, GOLGA7B, SH3RF1, GCNT1, TXNDC5, CCDC178, PAG1, ZFP82, PLEK2, KIF9, MFHAS1, PDE4D, CD99L2, PAIP2B, THSD4, SDF4, DSC2, ZNF567, SLC25A39, CASP9, RHOBTB3, VAV3, TBCK,
HOXD8, TTPAL, RAB27B, RUFY1, GSDMC, EEPD1, TMEM50A, ZC3H7B, POP1, GFPT2, TLE1, MTRNR2L10, ADAMTSL4, LIN54, BCL7A, LRRTM2, APH1B, SIRT3, C9orf72, ARHGEF37, CPAMD8, LYRM2, EIF4E, NAA38, TNFRSF19,
USP46, MLKL, CLLU1, NALF2, ATP8B3, IVD, TMT1A, STK32C, DGKB, NCALD, CILP2, MTRNR2L4, DPH3, GRIN3A, PDE7B, RGS9BP, SLC4A7, CD2BP2, ZBTB39, GBP5, CDH12, LMO3, SLAIN2, H2AJ, LRCH1,
ETF1, LRRC58, CSRNP3, CHRNA6, DLGAP2, RGS9, SELENOT, C4orf46, CD83, MAGEA9B, EAF1, SLC31A1, TMEM221, TFDP2, PLXDC2, XRRA1, FAN1, DNASE1L1, ELFN2, SLC20A1, MEX3B, PATE4, CD9, NDST4, ARHGAP18,
KCNIP1, ARHGEF4, CALHM1, CNNM4, PRM2, CEP19, ZHX2, MOB3A, KCNJ10, PCDHGA7, PARVA, RAB18, FZD3, CCDC127, EHHADH, SNX30, SCN3B, ZYG11B, CRIPTO, PTCH1, NEK6, CASP7, NLRC3, KCNJ2, MKLN1,
TXLNA, ARK2C, MTMR3, NUDT11, WDR37, PRDM2, CACYBP, CCDC93, TGFB1I1, HK2, TTYH3, THRB, ONECUT2, ATP5F1C, PFAS, ZNF746, MTNAP1, USP35, PCDH12, KDELR1, ZNF641, CLEC6A, IRF1, OTUD5, ZNF319,
NALF1, EPO, MEGF8, ERCC4, ACTR3, ADGRG6, SAA2, LUZP1, WSCD2, TMX3, SAMTOR, DDN, ALPK3, ZDHHC15, ARNT2, NCOR1, LRRC2, VASH1, NCMAP, H2BW2, MPPED2, MEF2C, PLAG1, ZKSCAN2, NTRK3,
PTGS1, CLSPN, MAGI2, LMOD3, ATRX, CA3, ZNF197, ANGEL2, IDS, GOLGA6L6, TNFSF4, MMP24, WDR33, PML, ZSWIM7, PPDPFL, JPH2, STARD4, ZNF652, DTNA, RNF183, GPCPD1, SLC39A11, ZNF28, PPP1R3B,
RTL10, NELL2, PREB, DECR2, SH3BP4, SNTB2, IQSEC1, RLIM, CDPF1, SKA2, MTR, RBM39, LCLAT1, CBX5, CSF3, RRP15, FAR1, PLS1, FLT4, HOXB3, BICRAL, DNAJC5, APOBEC3F, RSU1, SMPD1,
TMEM231, UCP3, G3BP2, CCSAP, HNRNPU, ATP6V1C1, SOCS4, CNKSR2, SLC61A1, RNF186, PLCB4, PRLR, LRP4, KLHL23, HCN3, YTHDC1, RTN4RL1, XPA, RBMS2, IMPA1, PISD, PARPBP, GLCCI1, GNPNAT1, CXCL11,
TSPAN18, ITGA1, RASA1, TRL-AAG2-3, JUND, MATN2, IPO9, DHCR24, SUPT3H, LYPD4, ZNF491, USP7, RNF103, ADAT2, MTRNR2L7, ZNF776, DDX51, TTC14, MCMDC2, NSD1, MTCL1, ECPAS, SZRD1, SLC35A2, TACR1,
ARMCX3, CNOT7, DCTN5, DCUN1D4, UBE2D4, RUBCN, ESRRB, ZNF24, SEC14L5, CEP41, MBOAT7, SRCIN1, GFRA2, ARHGEF3, MED17, ACADSB, CES3, ZMAT1, MACIR, ARCN1, SEC24A, SMAP1, FRS2, UBTD2, PDGFRB,
WTIP, GP1BA, TAOK2, PRTFDC1, FOXN2, SLC26A9, SMCO1, SSX7, VSTM4, DNAAF9, EGLN1, USP6, SLC2A12, PRDM16, SP100, ACLY, CLDN12, UGGT1, TMEM178A, PTAFR, SYT15, FBXO16, XTBD1, VAX2, ARHGAP26,
ZNF331, NFAT5, CTIF, IRS2, MAP3K2, C16orf82, TM7SF3, CLDN16, APOOL, ZNF45, MOB4, RGS5, USF3, DCX, DUSP19, NXPH2, RNF157, RBPJL, HGF, USP30, MCTP2, PLEKHO2, NUFIP2, SUV39H1, DENND6A,
ANO4, MYOZ3, NTRK2, BPTF, SPECC1L, UTP6, TBX21, TRAPPC10, FGF12, SEMA4D, RAD18, BHMT2, NLGN4Y, CDC42SE1, PDCD2, TCP10L, MYPOP, FAM216B, ILDR2, TRAPPC8, ZCCHC2, CYLD, SLC60A2, PRSS53, KLF1,
CYP1B1, SPOP, EIF4E2, TACR2, TPRG1, C17orf107, UBE4A, ARHGEF16, COTL1, PIP5K1C, ZNF823, FCRL1, ICA1L, THUMPD3, PSME3, ACVR2B, ACVR1B, UMPS, KHNYN, SGO1, NANOS1, CREB5, THUMPD1, SCML1, KCNN3,
ATRNL1, PPP1R3D, MICOS10, POLE3, CKAP2L, GABRP, CARD17P, DDR1, MIGA1, ZFX, GTF2E1, SEMA3E, SLC35E1, KLHDC7A, FSTL1, ARFIP1, CRYZL1, SLC16A4, SARM1, TMED7, HNF4A, FYCO1, KIAA0408, MAP2K7, ZNF470,
ANKRD52, MTCL3, ZXDC, BCLAF3, SV2A, PTGR2, NIFK, MAVS, DTX4, CMYA5, AAK1, SYNPO2, WDR44, STK38L, PROSER3, ZNF33A, KCNK3, MTMR10, PLAC4, SLC37A2, ITPKC, SREK1, DCLRE1C, GJB2, CCDC6,
CTSW, CREG2, SEC23IP, DLG2, KIF14, DCDC2, EPHA10, EPB41, IRAK4, HS6ST3, GRIN2D, AFDN, CARINH, PKP2, PTGIS, SCRN1, SLC25A36, REEP4, RAPGEF5, MOB3B, MIS12, NUGGC, PIP5K1A, MLPH, GREB1,
JHY, UQCR11, CLASP1, TAL1, UPF1, GRIN2A, POLR1A, PRR23C, PRMT2, PAX7, LIN52, DRC8, SSR1, SCN9A, NLK, ZNF234, APOC3, RAPGEF4, WDR20, ZNF605, BNC1, KPNA1, NRAS, KLHL5, ALDH3A2,
MTX3, HM13, DHX8, SLC38A12, QRFPR, EDN3, LMX1A, EMB, CMKLR1, ADD3, GTPBP10, SMC1A, TRMT9B, GK5, FAHD1, DEPDC5, NMNAT2, TEAD1, ZNF398, FAM120AOS, SLC25A10, DENND5B, ASIC1, TPD52L3, RBMS3,
MBD6, NCOA3, SYTL5, NID1, EIF4EBP1, FNDC3B, RAB34, DBX2, BACH2, XPC, LMO7, SLC35F3, CLMN, CYBRD1, ELAVL2, EIF2S1, COLGALT2, MGST2, RBBP9, EIF4EBP2, CP, NOL9, RALBP1, PLXNA4, ERVV-1,
VXN, SLC39A1, ZNF395, WT1, LGI4, METTL21A, SAE1, EIF5B, GPR85, DCLK3, KCNH1, TM9SF4, RFT1, NAAA, PEG10, ATP2A2, LINC02901, ASH1L, ACSL6, BEND4, ZNF793, CASZ1, PARP3, ZBTB14, PLXNA1,
TMEM33, HPS1, GAREM2, GRM5, ELMO1, SPARCL1, PRSS12, DFFA, UNC5C, BNIP5, ENPP1, TCHH, ZBED4, CCDC97, AGO1, CLXN, KCNIP2, SUCLG2, TMEM236, ILF3, SLC7A11, SNX19, SCD, SYT11, TP53I11,
MICAL3, DBNDD2, ARFGEF1, UTP14C, GARIN1B, FXN, GTF2H5, TSC22D3, NXPE3, ZNF850, AGPAT4, CD74, ITGA10, RORB, CARS2, TNS1, CHST13, TBC1D13, MCC, CBFA2T2, TMC8, PRELID1, ANKLE1, KRT77, LIN7C,
MBNL3, DCDC1, HBS1L, RPGRIP1L, TUSC2, PID1, DEPTOR, SPN, TRIM3, TYW3, ARHGAP6, RAB11FIP5, CEP44, SYPL1, JMJD8, CCDC125, PDE10A, TMEM167B, CC2D2A, ST3GAL1, PSMD1, PPM1M, MKS1, SNX20, PROP1,
DCC, SEPTIN14, ZNF324, STXBP4, ATP2B4, AGFG2, XPO5, TPCN1, MYOM3, OPHN1, ZNF106, CCDC43, INPP4A, ANKH, CTCFL, BORCS8, KYNU, PAX6, TRIM66, DCAF1, ZMYM2, ZNF195, STX1B, ANKRD34B, NAPEPLD,
EXD2, AKNA, SAMD13, TIMM21, HOOK3, COL4A3, SH3BGRL, CERT1, CCDC88A, SEC61A1, RDH11, SLC14A1, TNPO1, MUC22, TNS4, YWHAH-AS1, DISC1, ACO2, ANTXR2, KNG1, HIF1AN, TAT, SYS1, RAP1GAP2, FNDC5,
FCGR1A, STMP1, CALM3, AMOTL1, MAF, CEACAM19, GDF11, CCDC85C, OXTR, TIAM1, RIPK4, INKA2, IKZF2, RIPK1, COG6, MAN2A2, CDC73, ZMIZ1, AICDA, LINC01587, UBE2J1, DCTN6, DDX60L, PANX1, MTARC1,
PRKCA, BET1, CARF, SEC62, ANKRD12, RPP25, ADAMTS18, SYNRG, ST6GALNAC1, RNGTT, CLASP2, VSTM2B, GPR4, SHANK2, SERTAD2, WFIKKN2, THY1, UBE3D, SLC6A15, SKI, MAST3, CES4A, ENPP4, HES2, RFX6,
EFNB2, GIT2, PRKACB, MTAP, MXI1, MAPK14, KCNQ3, NYAP2, ZNF845, GABARAPL1, ADO, EIF3A, PPIE, PKD1L1, CPEB3, SPRY3, PGM5, PVR, ATP2B2, PTPN3, ASPDH, MEOX1, STAC, USP27X, SEC63,
ZNF320, MCPH1, ZNF831, MCM9, TBC1D25, JADE2, TAB2, PPIP5K2, MAPK6, ATM, INO80C, KIF3C, QSOX2, IL16, TGFBR2, HUWE1, ANTXR1, FBXL17, ATP1B4, CHM, BCL2L10, TMBIM6, SS18L1, URB1, SOX2,
SNAP23, NTN1, ZNF714, GEN1, ZNF598, L2HGDH, PALM2AKAP2, EHD3, REEP5, TDO2, TIMELESS, PABIR2, RFX7, ALKAL2, SYT2, SLC26A2, SOX6, SEPTIN11, OTUD4, TMEM181, MRTFB, NHLRC3, SYNC, PPP6C, GIGYF2,
RBSN, ZBED1, PRSS46P, CRPPA, RNF43, PPP1R12B, JAK3, IGFBP5, ACTMAP, SPOCK1, ATP12A, SPINK13, ACOT13, CCDC117, PHLPP1, PAPOLG, GALC, TMOD2, WDR6, DNAJC27, FOXF1, LANCL2, STC1, CHML, ZNF440,
HSPA5, SLC12A3, RCHY1, UST, SOX11, KCNQ5, RHPN2, H2BC21, ZBTB44, PLPP5, RAD21, CAND1, MVB12B, IL2RA, HYOU1, EPM2A, GFRA4, FBXO22, SLC2A4, BAZ2A, METTL2B, USP32, MTMR6, TMPPE, SLC6A13,
KCTD7, C8orf33, BSN, COL19A1, CLEC5A, CDC23, PPP1R3A, POLR3A, B3GALNT2, BRWD1, PELI2, ZBTB34, GLIS3, ASXL2, DSN1, MUC4, DIRAS2, FAM221B, MAGEA9, TEF, ELK1, ZNRF2, CELSR1, PDPK1, KRT85,
RUBCNL, TUFT1, BIVM, TYW5, WNT7B, IL21R, PRRT3, KPNA6, SLC2A10, ARHGEF6, TBX5, IQCB1, WNT5A, THPO, ATAD2B, CHRDL1, ITPKA, PACS2, FFAR4, KNCN, MMAB, SF3A1, POGZ, MIB1, ARHGEF10L,
MT-TP, GRIA2, GNPTAB, KLHL38, MEF2D, RAB37, TNFRSF9, FBXO24, LONRF2, PDSS2, EID2B, DIPK2B, FAM124A, PIK3R2, LMNA, CDH23, ZNF3, MAPRE2, RAP1GAP, PTPN21, SASH1, GPR161, FAM217B, SCAMP4, HIPK1,
NR2C2, TSLP, PARD6G, PARP8, LYPD6, DSEL, GPI, DLX1, ARTN, CDS1, HFM1, LSM5, SYNPO, SYT6, SOBP, SYNCRIP, CDK18, LRP2BP, WNT11, KLHL29, IQCC, RIC3, GPNMB, ANGPT2, ZDHHC22,
ZKSCAN5, KLHL4, LAIR1, BDNF, GGT1, IFNA8, TMPRSS13, PLEKHM3, PRDM15, PLEKHG2, AQP7, ETFRF1, IL26, STN1, EFNB3, MFSD11, ITSN1, DDHD1, WEE1, SH3BP5, MAGEB2, PPP2R2C, C1QTNF2, MARK1, NUP210L,
EDNRA, TRABD, FMN1, SUFU, SLC7A5, AHRR, TANC2, TMEM127, SDHA, ZNF865, CNEP1R1, ZDHHC21, ACER3, NME7, GOPC, CDS2, SF3B3, USB1, GDF6, ZBTB7A, ISG20L2, NPNT, CACNG8, ARHGAP15, PADI2,
LMAN2L, LIF, CNGB1, CA12, SLITRK4, CHST3, FBXO10, SRRM3, TSSK1B, MPRIP, EPN3, MLX, SLC19A2, SPATA31G1, CALD1, ADAMDEC1, SNX1, TMEFF2, OTUD1, N4BP2L1, MDH1B, PRKCB, DDX5, MEGF10, SDK2,
LINC02872, CREBL2, CDK10, HSF1, EDEM3, SLC41A2, LIAS, TULP3, STK3, RNF213, OSBPL2, HAS3, ACTL8, PFKFB2, KMO, TGFB2, SCGB3A1, RARB, LMOD1, ZFYVE9, FAM120C, ZNF740, CEACAM7, C22orf46P, RAB39B,
ENTPD1, CREB3L2, C1orf216, ZC3HAV1, GALNT10, PINK1, NEMP2, SAMD8, ZC3H10, SEC14L4, LCORL, SPRN, GAS7, PTEN, KNTC1, ADRB3, SIX3, BTBD17, KLHL6, HS6ST2, GOLGA6L1, MAB21L3, ANAPC7, DRAM1, PIK3C2A,
FAM131B, SYT14, SMCO3, CENPC, TOR1B, ZNF655, ZFP14, A4GALT, FTO, MGAT3, FAM53C, CAPN5, ZAN, NUDT15, GAL3ST3, CUL4A, CUX1, SNX3, MN1, CD244, CNNM3, ZNF441, TLX3, PAPPA, SELPLG,
GOSR2, EMX2, FAIM2, KCNK2, RBFA, INSL5, ACER2, CLEC2D, ENDOV, LHFPL5, ALG1, IRAG1, DBT, DLC1, MAP7, HMGCLL1, VAT1L, AKT1S1, CYREN, DCPS, TMEM169, TLCD2, RHOBTB1, RASA4, ELOVL3,
ZNF2, PAX9, ZNF471, MTRNR2L3, JARID2, LCOR, CD70, ITGB5, TPPP, BTRC, TMEM164, TNFRSF1B, SHE, BNC2, ZNF639, KLF12, BBIP1, LRPAP1, ADAM22, UBE2G1, ANKLE2, NFKBIE, SLC25A41, MYO10, GDPD1,
EVC, ASPH, GRIN2B, ZNF250, MECP2, ATP1A2, CDK16, SPNS2, LYPD5, CNKSR3, MED12L, REXO1L1P, USH2A, CLVS1, ENPP6, EPPIN-WFDC6, MPG, GGTLC2, KAZN, SH2D4A, ATAD2, NCOA1, ANK2, ATP11C, WBP1L,
GID8, EVPLL, VWA1, ENTPD7, COL23A1, IL1R1, NOL4, SCYL3, TMEM242, TBCEL, ZFYVE28, MDGA2, CA13, CLYBL, ECT2L, SOX4, COPG2, RSPO3, PRKAB2, MAPRE1, GSTT2B, AFAP1L1, DLGAP1, SHISAL1, NUDT16,
TMEM248, SMAP2, TIRAP, GLIPR2, PFKFB4, APBA1, HTR2B, SCN3A, KCNJ1, SOCS2, SLC12A4, UBN2, SIGLECL1, FERRY3, NCOA4, CD274, DDX6, VSIR, ADRA1A, OCRL, PLIN3, CXCL5, GNL1, MRPS12, VMA21,
KCNC4, SUCNR1, GFRA1, DENND11, PRAF2, CDK6, UNC13A, CCDC85A, KL, CYP4V2, NFIA, PRDM9, MYO5A, ADARB2, GNRHR, COMMD9, PLA2G4D, UHMK1, NOM1, YBX3, KIF26A, CD80, TMEM245, ZBTB40, TEX15,
SOWAHB, DUSP4, APLN, IPCEF1, SYK, SLC10A7, KSR2, MRPL54, CREB1, PCYT1B, VAV2, GADD45B, HLA-DPB1, GFI1, SETD5, GOLPH3L, ODR4, TMEM121B, ANKRD55, MAN1C1, USP2, NEURL1B, SLC15A2, GPATCH8, CDC14A,
CLDN8, PCARE, LRATD1, AKAP19, RNF222
